# EPHB3 (EPH receptor B3)

Organism: Homo sapiens
Source: KEA3, prePPI library
Content: binding partners predicted by PrePPI

Interacting proteins (377):
ABI1, ABI3BP, ABL1, ABL2, ACVR1, ADGRB1, ADRB2, AFDN, AK7, AKT1, ALK, ALPK3, APC, APP, AR, ARAF, ARAP1, ARAP3, ARHGDIA, ARRB2, ARX, ASCL1, ASZ1, ATM, ATXN1,
AXL, BARHL2, BCAR1, BCR, BLK, BMP7, BMPR1A, BMPR1B, BMPR2, BMX, BOC, BRAF, BTK, CACNA1A, CAMK2A, CAMK2D, CCNA2, CCNB1, CCND1, CD2AP, CD4, CD7, CD8A, CD8B, CDH1,
CDH4, CDK1, CDK11B, CDK2, CDK4, CDK5, CDK5R1, CDK6, CDK8, CDK9, CHRNB2, CNKSR1, CNKSR3, CNTN2, CNTN4, CNTN6, COL14A1, CRK, CSF1R, CSK, CSNK1A1, CSNK1E, CSNK2A1, CTNNA2, CTNNB1,
CUL3, DAB2, DCC, DCLK1, DCLK2, DCX, DDR1, DDR2, DDX3X, DGKD, DHH, DLX1, DLX5, DOCK7, DRD1, DRD2, DSCAM, DSCAML1, DVL1, EFNA1, EFNA2, EFNA5, EFNB1, EFNB2, EFNB3,
EGFR, EP300, EPHA1, EPHA10, EPHA2, EPHA3, EPHA4, EPHA5, EPHA6, EPHA7, EPHA8, EPHB1, EPHB2, EPHB3, EPHB4, EPHB6, EPOR, ERBB2, ERBB3, ERBB4, ESR1, EVX1, EZR, F3, FES,
FEZ2, FGFR1, FGFR2, FGFR3, FGFR4, FGR, FLNA, FLT1, FLT4, FN1, FRK, FYN, GAREM1, GAS1, GAS7, GBE1, GBX2, GHR, GLI2, GNAQ, GRB10, GRB2, GRB7, GRK1, GRK2,
GRK5, GSK3A, GSK3B, GSX1, HCK, HDAC2, HOXA1, HOXD10, HSPA4, HSPA5, IGF1R, IGKV1-5, IGKV4-1, IGSF9, IHH, IL31RA, IL7R, ILK, INPPL1, INSR, INSRR, IRAK1, IRS1, IRS2, ISL2,
ITGA4, ITGB2, ITGB3, ITGB4, ITK, JAK1, JAK2, JAK3, KALRN, KDM6B, KDR, KIT, KSR1, L1CAM, LAMB1, LBX1, LCK, LCP2, LEP, LHX1, LHX5, LHX6, LHX8, LIMK1, LINGO1,
LMTK1, LMX1B, LNX1, LRRK2, LTK, LYN, MAG, MAP2K1, MAP2K7, MAP3K10, MAP3K11, MAP3K14, MAP3K20, MAP3K5, MAP3K9, MAPK1, MAPK3, MAPK8, MAPK8IP3, MAPKAPK2, MATK, MDGA1, MDGA2, MERTK, MET,
MINK1, MPZL1, MUSK, MXD3, MYCBP2, MYH14, NCK1, NCK2, NCOR2, NDEL1, NECTIN1, NEUROG2, NFASC, NFRKB, NGFR, NKX6-1, NOTCH1, NOTCH3, NOTCH4, NR4A2, NRCAM, NRP1, NTN3, NTRK1, NTRK2,
NTRK3, OPHN1, OTP, PAFAH1B1, PAK1, PAK3, PAK4, PARD3, PDGFRA, PDGFRB, PDPK1, PEX5, PHKG2, PIK3R1, PIK3R3, PKM, PKN1, PLK1, PLS3, PLXNA3, POMK, POU3F1, POU3F2, POU3F3, POU3F4,
POU4F1, POU4F2, POU4F3, PPFIA3, PRKAA1, PRKACA, PRKCA, PRKCB, PRKCD, PRKCI, PRKCQ, PRKCZ, PRLR, PSKH1, PTK2, PTK2B, PTK6, PTK7, PTPN11, PTPRF, PTPRM, PTPRT, PTPRZ1, PYGO2, RASA1,
RELA, RET, RIPK1, ROBO2, ROCK1, ROR1, ROR2, RORA, ROS1, RPL24, RPS6KA3, RPS6KA4, RXRA, RYK, SAMD5, SEMA3F, SEMA4F, SEMA5A, SFN, SH2B1, SH2B2, SHC1, SHC3, SHH, SLIT1,
SLIT2, SLIT3, SLITRK1, SMAD3, SMO, SNCA, SOCS1, SOCS3, SOX1, SOX2, SRC, SRMS, STAT1, STAT3, STK11, STK25, STK4, SUMO2, SYK, TAOK2, TBR1, TEK, TEKT2, TGFBR1, THY1,
TIAM1, TIE1, TNK1, TNK2, TNR, TP53, TP73, TRIB3, TRIM28, TXK, ULK1, ULK2, UNC5A, UNC5C, USH1G, VASP, VAV2, VAX1, VHL, WNK2, YES1, YWHAE, YWHAG, YWHAH, YWHAQ,
YWHAZ, ZAP70
